noradrenergic neuron fate commitment
Mus musculus, Gene Ontology annotations

The process in which the developmental fate of a cell becomes restricted such that it will develop into a noradrenergic neuron.

Identifier: GO:0003359
Synonyms: norepinephrine secreting neuron fate commitment
Parent terms: is a neuron fate commitment; part of noradrenergic neuron differentiation
Aspect: biological process
Evidence codes: IEA electronic annotation; ISO sequence orthology

Genes annotated directly (1):
- Ascl1 (achaete-scute family bHLH transcription factor 1): involved in, IEA; ISO
